# CAMOS syndrome

Organism: Homo sapiens
Source: GenCC gene-disease validity submissions

Genes (1):
- WDR73 (WD repeat domain 73): supportive (autosomal recessive, Orphanet) PMID:26123727

Identifier: MONDO:0019374
